Organism: Rattus norvegicus
Source: miEAA, GO Annotations indirect mature

microRNAs (1):
rno-miR-542-3p

microRNA set: positive regulation of mast cell degranulation (GO:0043306)
